Organism: Candida dubliniensis CD36
Source: Gene Ontology annotations
Aspect: biological process
Evidence codes: IEA electronic annotation

Genes annotated directly: acts upstream of or within, IEA (4):
- BRO1 (Bro1p)
- CD36_54200 (ESCRT-II subunit protein)
- RIM20 (Rim20p)
- VPS22 (ESCRT-II subunit protein)

Further genes annotated to more specific terms (9):
HSE1, SNF7, VPS2, VPS20, VPS24, VPS27, VPS28, VPS36, VPS4

GO term: multivesicular body sorting pathway
A vesicle-mediated transport process in which transmembrane proteins are ubiquitylated to facilitate their entry into luminal vesicles of multivesicular bodies (MVBs); upon subsequent fusion of MVBs with lysosomes or vacuoles, the cargo proteins are degraded.
Identifier: GO:0071985
Parent terms: is a vesicle-mediated transport
Child terms with annotated genes: endosome transport via multivesicular body sorting pathway (11)
